# antennal segment 3

Organism: Drosophila melanogaster
Source: FlyBase phenotype annotations (phenotypic class, or the anatomical structure affected)

Genes whose perturbation gives this phenotype (2):
- dan (distal antenna): dan<AC116> (ectopic) PMID:12921746; dan<I49-1> (ectopic) PMID:12921746
- hth (homothorax): hth<P1-Δ15> (somatic clone) PMID:9450936; hth<Meis1-P2> (somatic clone) PMID:9450936
